acute monocytic leukemia
Rattus norvegicus, Rat Genome Database disease ontology annotations

A monocytic leukemia where the majority of monocytic cells are promonocytes.

Identifier: DOID:8864
Synonyms: acute monoblastic leukemia; acute monoblastic leukemia and acute monocytic leukemia; acute monoblastic leukemias; acute monocytic leukaemia; acute monocytic leukaemia without mention of remission; acute monocytic leukemia, FAB M5
Parent terms: is a monocytic leukemia; is a acute myeloid leukemia
Evidence codes: ISO sequence orthology

Genes annotated directly (3):
- Mllt10 (MLLT10, histone lysine methyltransferase DOT1L cofactor): ISO PMID:7662954
- Kmt2a (lysine methyltransferase 2A): ISO from CTD PMID:8282816
- Dnmt3a (DNA methyltransferase 3 alpha): ISO from CTD PMID:21399634
